Organism: Homo sapiens
Source: DISEASES (Jensen lab), knowledge channel; confidence from 1 to 5

Genes annotated directly (2):
- FGFR3 (fibroblast growth factor receptor 3): confidence 5, MedlinePlus | confidence 4, UniProtKB-KW
- FGFR2 (fibroblast growth factor receptor 2): confidence 5, MedlinePlus | confidence 4, UniProtKB-KW

Genes annotated directly: confidence 4, UniProtKB-KW (24):
- ALX4 (ALX homeobox 4)
- ASXL1 (ASXL transcriptional regulator 1)
- CD96 (CD96 molecule)
- CYP26B1 (cytochrome P450 family 26 subfamily B member 1)
- EFNB1 (ephrin B1)
- ERF (ETS2 repressor factor)
- FGFR1 (fibroblast growth factor receptor 1)
- FREM1 (FRAS1 related extracellular matrix 1)
- IL11RA (interleukin 11 receptor subunit alpha)
- MEGF8 (multiple EGF like domains 8)
- MSX2 (msh homeobox 2)
- P4HB (prolyl 4-hydroxylase subunit beta)
- POR (cytochrome p450 oxidoreductase)
- PPP3CA (protein phosphatase 3 catalytic subunit alpha)
- RAB23 (RAB23, member RAS oncogene family)
- RECQL4 (RecQ like helicase 4)
- SEC24D (SEC24 homolog D, COPII component)
- SKI (SKI proto-oncogene)
- SMAD6 (SMAD family member 6)
- TCF12 (transcription factor 12)
- TGFBR1 (transforming growth factor beta receptor 1)
- TGFBR2 (transforming growth factor beta receptor 2)
- TWIST1 (twist family bHLH transcription factor 1)
- ZIC1 (Zic family zinc finger 1)

Term: ICD10:Q750
